microRNA set: angiogenesis involved in coronary vascular morphogenesis (GO:0060978)
Species: Mus musculus
Database: miEAA, GO Annotations indirect mature

microRNAs (29):
- mmu-miR-93-5p
- mmu-miR-340-5p
- mmu-miR-381-3p
- mmu-miR-466f-3p
- mmu-miR-140-5p
- mmu-miR-301b-3p
- mmu-miR-126a-3p
- mmu-miR-17-5p
- mmu-miR-122-5p
- mmu-miR-106a-5p
- mmu-miR-15a-5p
- mmu-miR-425-5p
- mmu-miR-297a-5p
- mmu-miR-466i-3p
- mmu-miR-539-3p
- mmu-miR-17-3p
- mmu-miR-146a-5p
- mmu-miR-20a-5p
- mmu-miR-329-3p
- mmu-miR-16-5p
- mmu-miR-20b-5p
- mmu-miR-200a-3p
- mmu-miR-29b-3p
- mmu-miR-541-5p
- mmu-miR-362-3p
- mmu-miR-499-5p
- mmu-let-7b-5p
- mmu-miR-7b-5p
- mmu-miR-150-5p
